TG(18:4(6Z,9Z,12Z,15Z)/22:0/22:5(7Z,10Z,13Z,16Z,19Z))
Homo sapiens, Harmonizome dataset HMDB Metabolites of Enzymes

Link: http://www.hmdb.ca/metabolites/HMDB55390
Set type: metabolite
Association: protein-metabolite associations by manual literature curation
Measurement: association by literature curation

Genes (34):
SLC27A1, LIPE, CEL, DGAT2, CD36, LIPA, CETP, MOGAT1, CPT1A, P4HB, APOB, PNLIPRP1, APOC3, MGLL, PNLIP, LIPF, PNPLA3, CES1, LIPC, APOA5, LIPG, DGAT1, APOA1, MOGAT3, MTTP,
LPL, MOGAT2, PLB1, APOA4, PNLIPRP2, CPT2, CPT1B, APOE, PNPLA4
